Disease: Granulosa Cell Cancer
Species: Homo sapiens
Database: DisGeNET, curated associations
UMLS: C1567257
Class: Neoplastic Process

Associated genes (5):
- FOXL2 (forkhead box L2): score 0.30; ORPHANET; 1 papers
- CMKLR1 (chemerin chemokine-like receptor 1): score 0.30; CTD; 1 papers
- LEPR (leptin receptor): score 0.30; CTD; 1 papers
- RARRES2 (retinoic acid receptor responder 2): score 0.30; CTD; 1 papers
- DICER1 (dicer 1, ribonuclease III): score 0.30; ORPHANET; 4 papers
